Organism: Caenorhabditis elegans
Source: WormBase development annotations

Genes expressed at this stage: WBPaper00040986 (56):
alr-1 ama-1 attf-4 C25D7.10 C50F7.5 cdc-5L ceh-16 ceh-21 ceh-41 ceh-43 ceh-6 cep-1 cnd-1 dhhc-10 die-1 dsl-1 egl-27 egl-5 elt-1 elt-6 eor-1 F21D5.9 fkh-4 gadr-1 ges-1
glp-1 lin-26 lin-39 lsy-27 mab-5 madf-10 mnm-2 moe-3 myrf-2 nfyb-1 nhr-171 nhr-23 nhr-25 nhr-49 nhr-68 nhr-69 pal-1 pgp-3 pha-4 R144.3 rad-54.L2 rbm-26 saeg-2 sdz-28 sup-37
swsn-7 tbx-8 tps-2 ttx-3 unc-130 zip-8

Life stage: 387 min post first-cleavage Ce
The time period encompassing the 387th minute post first cleavage at 20 Centigrade with respect to Sulston's lineage tree.
Identifier: WBls:0000498
Parent terms: is a occurrent; is a C. elegans life stage occurring during bean embryo; part of bean embryo Ce
